# PPARD_CHEA

Organism: Homo sapiens
Source: Enrichr library ENCODE and ChEA Consensus TFs from ChIP-X
Set type: target genes near binding peaks of a transcription factor in ChIP experiments

Genes (285):
XTBD1 TPI1P2 COA8 H4C2 ABCC3 ZZEF1 SH3RF1 CCDC83 TMEM70 DBI CPA2 ESRRA C9orf153 DDX27 PWP2 ANXA1 COX4I1 OSGIN1 MTCH2 RASA3 KRT7 INF2 SCG2 ASAP1 ZNF827
MRFAP1 MELK HECTD1 ACAA2 SELENOI TSPAN14 PRELID3B CTNNBL1 MYC PRICKLE1 CAMK2D SIAH1 LPCAT3 H2AJ C19orf53 ABCB11 ATP6V1H PREX1 TXNIP SH2B3 CDC16 INVS NAV1 CCDC117 STXBP2
ADORA2B MEF2A OGFRL1 DCP1A QPCT ZEB1 ELP3 POSTN GNAT3 MYL7 FLNB MYH9 MAN1A1 HADHA FHOD3 MRPL35 MIR100 LMTK3 BBS9 RCAN1 RPS16 SGO2 MFSD1 POU2F2 ZNF367
SSR3 CCND1 CPA5 NUDT13 NRDE2 CACUL1 EPB41L3 SIRT5 ATAD2 KLHL38 GGCT TGFBI ELL LAX1 ST14 CBLB KAT6B SLC38A4 FKTN RGS3 NFYA ITPR3 ACSL3 SMOX KLF11
NRP1 CAT LANCL1 GRAMD2B MRPL34 RNASEH2C IL1RAP FTH1 GRHL3 EIF3D ITPR1 OXCT1 HMGCS2 AUH IFFO2 CPA1 SMURF1 ANGPTL4 DRC3 TOM1L2 SRP9 PRKCA DDB2 HYAL3 CIAO3
PTDSS2 C1orf220 SPTBN4 NFIC LEO1 SLC2A9 NEXN TSEN2 CDH2 PRAG1 PPRC1 KLF10 RCOR1 SCN9A HS6ST1 LIMD1 MYO18B CHMP4B CHD9 MLYCD ADGRF1 CUL2 E2F8 SVEP1 H4C16
ACSL5 THY1 FTL MGARP ZNF444 ELOB H4C8 DIRAS2 NADSYN1 H2BC4 RGS17 TPST1 SPIDR CATSPERE NF1 UBE2G1 HSDL2 UTP25 KRT18 ABHD6 RTN1 PENK ITGA11 RBMS1 PI4KB
MYO18A SLC31A1 PPARD SDCBP2 CPA4 CGREF1 EPRS1 OXSR1 MFGE8 STT3B AP2A1 TINAGL1 DNAJC19 ANP32CP HDGF TTI2 KIT IRS1 TMEM135 NGF CNOT11 MIR29B1 PRMT7 KMT5B EFR3A
CEPT1 ENY2 TNFRSF21 ETFA JPX GALR2 MRPS11 PTPN1 SLC4A4 DNAJC10 SLC25A33 SLCO3A1 GIT2 TCHP RRN3 TUBD1 NCOA5 PSMB6 BRIP1 MALAT1 THEM5 REG4 MBP DYNLT1 ETFDH
EXT1 DTWD1 WDFY2 AGBL2 H4C3 CYP26B1 BIRC5 FOXL1 ZNF331 TNS3 KLHDC9 UBR4 ATP9A TBC1D8 ALKBH8 IMPA2 CYB5D2 MTUS1 PGF RIPK1 POLR3B PLA2G4A COL6A2 TRIM8 PRPF31
TOMM7 PMP22 CDC23 MMD PDGFRA GADD45A SPNS3 STAU1 CAPZA3 PMM2 RIPOR2 SUMO1P1 ACSM6 SCARNA17 MRFAP1L1 H1-2 RNF10 VCAM1 PLOD1 CLIP2 PCOLCE LASP1 POP1 LXN HADHB
ADAMTS2 SH3BP5 PLIN2 ZMAT2 MAML2 PIP5K1P1 MYO9B RTL3 FMN1 ETFB
